Organism: Homo sapiens
Source: Harmonizome dataset HMDB Metabolites of Enzymes
Set type: metabolite
Association: protein-metabolite associations by manual literature curation
Measurement: association by literature curation

Genes (34):
- CETP (cholesteryl ester transfer protein)
- PNPLA3 (patatin like domain 3, 1-acylglycerol-3-phosphate O-acyltransferase)
- APOE (apolipoprotein E)
- MOGAT3 (monoacylglycerol O-acyltransferase 3)
- LIPA (lipase A, lysosomal acid type)
- LPL (lipoprotein lipase)
- MGLL (monoglyceride lipase)
- CEL (carboxyl ester lipase)
- CES1 (carboxylesterase 1)
- LIPG (lipase G, endothelial type)
- PNLIP (pancreatic lipase)
- CPT2 (carnitine palmitoyltransferase 2)
- CD36 (CD36 molecule (CD36 blood group))
- DGAT1 (diacylglycerol O-acyltransferase 1)
- CPT1A (carnitine palmitoyltransferase 1A)
- CPT1B (carnitine palmitoyltransferase 1B)
- PNLIPRP1 (pancreatic lipase related protein 1)
- P4HB (prolyl 4-hydroxylase subunit beta)
- LIPF (lipase F, gastric type)
- APOC3 (apolipoprotein C3)
- LIPE (lipase E, hormone sensitive type)
- MOGAT1 (monoacylglycerol O-acyltransferase 1)
- APOB (apolipoprotein B)
- PLB1 (phospholipase B1)
- APOA1 (apolipoprotein A1)
- DGAT2 (diacylglycerol O-acyltransferase 2)
- APOA5 (apolipoprotein A5)
- SLC27A1 (solute carrier family 27 member 1)
- APOA4 (apolipoprotein A4)
- PNPLA4 (patatin like domain 4, phospholipase and triacylglycerol lipase)
- LIPC (lipase C, hepatic type)
- MTTP (microsomal triglyceride transfer protein)
- MOGAT2 (monoacylglycerol O-acyltransferase 2)
- PNLIPRP2 (pancreatic lipase related protein 2 (gene/pseudogene))

Gene list: TG(18:3(6Z,9Z,12Z)/20:0/18:4(6Z,9Z,12Z,15Z))
Link: http://www.hmdb.ca/metabolites/HMDB52909
